Organism: Caenorhabditis elegans
Source: Gene Ontology annotations
Aspect: molecular function
Evidence codes: IBA biological aspect of ancestor; IDA direct assay; IGI genetic interaction

Genes annotated directly (8):
- rei-2 (Guanine nucleotide exchange factor rei-2): enables, IBA
- cdc-48.3 (ATPase family protein 2 homolog): enables, IDA (has input air-2) PMID:18854144
- lem-4 (Ankyrin repeat and LEM domain-containing protein 2 homolog): enables, IDA (has input vrk-1) PMID:22770216
- rei-1 (Guanine nucleotide exchange factor rei-1): enables, IBA
- egg-4 (Inactive protein-tyrosine phosphatase egg-4): enables, IDA (has input mbk-2) PMID:19879842
- F37A4.2 (PRKRIP1 family protein): enables, IBA
- inx-19 (Innexin-19): enables, IGI with nsy-1 PMID:17512411; IGI with unc-43 PMID:17512411
- nsy-4 (Clc-like protein): enables, IGI with nsy-1 PMID:16880124; IGI with unc-43 PMID:16880124

Further genes annotated to more specific terms (5):
- cki-1
- K09E9.4 (NET domain-containing protein)
- kin-2
- wee-1.3
- Y39E4B.6 (IK cytokine;Smad nuclear-interacting protein 1)

GO term: protein kinase inhibitor activity
Binds to and stops, prevents or reduces the activity of a protein kinase.
Identifier: GO:0004860
Parent terms: is a kinase inhibitor activity; is a protein kinase regulator activity
Child terms with annotated genes: protein serine/threonine kinase inhibitor activity (5)
